abnormal compact bone thickness
Mus musculus, Mouse Genome Informatics, Mammalian Phenotype annotations of single-gene genotypes

reduced or increased width of the superficial layer of compact bone

Identifier: MP:0000134
Parent terms: is a abnormal compact bone morphology
Child terms with annotated genes: decreased compact bone thickness (85); increased compact bone thickness (42); abnormal femur compact bone thickness (23)

Genes whose perturbation gives this phenotype (1):
- Fos (Fos proto-oncogene, AP-1 transcription factor subunit): Fos<tm1Wag>/Fos<tm1Wag> PMID:1465144

Further genes annotated to more specific terms (124):
- Gsk3b (glycogen synthase kinase 3 beta)
- Ccn3 (cellular communication network factor 3)
- Tnfrsf11a (tumor necrosis factor receptor superfamily, member 11a, NFKB activator)
- Pth (parathyroid hormone)
- Sh3bp2 (SH3-domain binding protein 2)
- Ifitm5 (interferon induced transmembrane protein 5)
- Frzb (frizzled-related protein)
- Ncor2 (nuclear receptor co-repressor 2)
- Mchr1 (melanin-concentrating hormone receptor 1)
- Phex (phosphate regulating endopeptidase homolog, X-linked)
- Arhgap1 (Rho GTPase activating protein 1)
- Cxxc5 (CXXC finger 5)
- Slc39a13 (solute carrier family 39 (metal ion transporter), member 13)
- Ank (progressive ankylosis)
- Mims1 (mitochondrial inner membrane scaffold 1)
- Thra (thyroid hormone receptor alpha)
- Vcp (valosin containing protein)
- Galc (galactosylceramidase)
- Spon1 (spondin 1, (f-spondin) extracellular matrix protein)
- F2r (coagulation factor II thrombin receptor)
- Col2a1 (collagen, type II, alpha 1)
- Isg15 (ISG15 ubiquitin-like modifier)
- Igf2 (insulin-like growth factor 2)
- Msx2 (msh homeobox 2)
- Pthlh (parathyroid hormone-like peptide)
- Wwox (WW domain-containing oxidoreductase)
- Runx3 (runt related transcription factor 3)
- Fzd9 (frizzled class receptor 9)
- Pls3 (plastin 3 (T-isoform))
- Mir188 (microRNA 188)
- Fgfr3 (fibroblast growth factor receptor 3)
- Itgb3 (integrin beta 3)
- Gt(ROSA)26Sor (gene trap ROSA 26, Philippe Soriano)
- Dll3 (delta like canonical Notch ligand 3)
- Clec2d (C-type lectin domain family 2, member d)
- Gulp1 (GULP, engulfment adaptor PTB domain containing 1)
- Eif2ak3 (eukaryotic translation initiation factor 2 alpha kinase 3)
- Klf10 (Kruppel-like transcription factor 10)
- Iapp (islet amyloid polypeptide)
- Lrp4 (low density lipoprotein receptor-related protein 4)
- 917M (917M)
- Tle4 (transducin-like enhancer of split 4)
- Fgf23 (fibroblast growth factor 23)
- Il6st (interleukin 6 signal transducer)
- Notum (notum palmitoleoyl-protein carboxylesterase)
- Col1a1 (collagen, type I, alpha 1)
- Suco (SUN domain containing ossification factor)
- Vdr (vitamin D (1,25-dihydroxyvitamin D3) receptor)
- Fam20c (FAM20C, golgi associated secretory pathway kinase)
- Ezh2 (enhancer of zeste 2 polycomb repressive complex 2 subunit)
- Lrrk1 (leucine-rich repeat kinase 1)
- Bmncr (bone marrow associated noncoding RNA)
- Ccdc154 (coiled-coil domain containing 154)
- Nos3 (nitric oxide synthase 3, endothelial cell)
- Tshr (thyroid stimulating hormone receptor)
- Gna11 (guanine nucleotide binding protein, alpha 11)
- Inpp5d (inositol polyphosphate-5-phosphatase D)
- Ifngr1 (interferon gamma receptor 1)
- Ager (advanced glycosylation end product-specific receptor)
- Akr1a1 (aldo-keto reductase family 1, member A1)
- P3h4 (prolyl 3-hydroxylase family member 4 (non-enzymatic))
- Zfp467 (zinc finger protein 467)
- Thrb (thyroid hormone receptor beta)
- Gulo (gulonolactone (L-) oxidase)
- Tmem119 (transmembrane protein 119)
- Kl (klotho)
- Lmna (lamin A)
- Ebf2 (early B cell factor 2)
- Nlrp3 (NLR family, pyrin domain containing 3)
- Esr1 (estrogen receptor 1 (alpha))
- Ibsp (integrin binding sialoprotein)
- Zmpste24 (zinc metallopeptidase, STE24)
- Stat1 (signal transducer and activator of transcription 1)
- Hivep3 (human immunodeficiency virus type I enhancer binding protein 3)
- Sost (sclerostin)
- Dmd (dystrophin, muscular dystrophy)
- Src (src proto-oncogene, non-receptor tyrosine kinase)
- Irs1 (insulin receptor substrate 1)
- Kitl (kit ligand)
- Pax8 (paired box 8)
- Apoe (apolipoprotein E)
- Samd4 (sterile alpha motif domain containing 4)
- Ppib (peptidylprolyl isomerase B)
- Notch2 (notch 2)
- Tent5a (terminal nucleotidyltransferase 5A)
- Rab33b (RAB33B, member RAS oncogene family)
- Slc30a5 (solute carrier family 30 (zinc transporter), member 5)
- Snx10 (sorting nexin 10)
- Scube2 (signal peptide, CUB domain, EGF-like 2)
- Thbs2 (thrombospondin 2)
- Runx2 (runt related transcription factor 2)
- Mstn (myostatin)
- Sfrp4 (secreted frizzled-related protein 4)
- Adipoq (adiponectin, C1Q and collagen domain containing)
- Clec11a (C-type lectin domain family 11, member a)
- Pgr (progesterone receptor)
- Ano5 (anoctamin 5)
- Cnot3 (CCR4-NOT transcription complex, subunit 3)
- Creb3l1 (cAMP responsive element binding protein 3-like 1)
- Pcolce (procollagen C-endopeptidase enhancer protein)
- Ighm (immunoglobulin heavy constant mu)
- Bgn (biglycan)
- Slc24a3 (solute carrier family 24 (sodium/potassium/calcium exchanger), member 3)
- Ctns (cystinosis, nephropathic)
- Tcirg1 (T cell, immune regulator 1, ATPase, H+ transporting, lysosomal V0 protein A3)
- Smurf1 (SMAD specific E3 ubiquitin protein ligase 1)
- Fig4 (FIG4 phosphoinositide 5-phosphatase)
- Col1a2 (collagen, type I, alpha 2)
- Notch3 (notch 3)
- Flnb (filamin, beta)
- Phospho1 (phosphatase, orphan 1)
- Npffr2 (neuropeptide FF receptor 2)
- Il6 (interleukin 6)
- Csf1r (colony stimulating factor 1 receptor)
- Nfix (nuclear factor I/X)
- Trpv5 (transient receptor potential cation channel, subfamily V, member 5)
- Clcn7 (chloride channel, voltage-sensitive 7)
- Csf1 (colony stimulating factor 1 (macrophage))
- Gsn (gelsolin)
- Irak3 (interleukin-1 receptor-associated kinase 3)
- Hspg2 (perlecan (heparan sulfate proteoglycan 2))
- Cldn18 (claudin 18)
- Terc (telomerase RNA component)
- Wnt16 (WNT family member 16)
